abdominal lesA neuron
Drosophila melanogaster, Alliance of Genome Resources curated wild-type expression

Sensory neuron of abdominal lateral trichoid sensillum lh2. It fasciculates with the intersegmental nerve (Campos-Ortega and Hartenstein, 1997). It develops from a common precursor with the abdominal ldaA neuron (Brewster and Bodmer, 1995; Veling et al., 2019).

Identifier: FBbt:00002353
Parent terms: is a lesA neuron; is a larval abdominal intersegmental nerve neuron; is a sensory neuron of trichoid sensillum; is a larval abdominal nerve sensory neuron; is a abdominal sensory neuron

Genes expressed here (2):
- IFT46 (Intraflagellar transport 46): (larval stage, in situ reporter) PMID:15137945
- Oseg2 (Outer segment 2): (larval stage, in situ reporter) PMID:15137945
